# histone H2A ubiquitin ligase activity

Organism: Homo sapiens
Source: Gene Ontology annotations
Aspect: molecular function
Evidence codes: IEA electronic annotation; ISS sequence or structural similarity

Catalysis of the transfer of ubiquitin to a histone H2A substrate.

Genes annotated directly (1):
- UBR2 (ubiquitin protein ligase E3 component n-recognin 2): enables, ISS; IEA

Further genes annotated to more specific terms (7):
- BARD1 (BRCA1 associated RING domain 1)
- BRCA1 (BRCA1 DNA repair associated)
- PCGF3 (polycomb group ring finger 3)
- PCGF5 (polycomb group ring finger 5)
- RNF168 (ring finger protein 168)
- RNF2 (ring finger protein 2)
- TRIM37 (tripartite motif containing 37)

Identifier: GO:0141053
Parent terms: is a histone ubiquitin ligase activity
Child terms with annotated genes: histone H2AK15 ubiquitin ligase activity (1); histone H2AK119 ubiquitin ligase activity (4); histone H2AK127 ubiquitin ligase activity (2); histone H2AK129 ubiquitin ligase activity (2)
